# chromaffin granule

Organism: Rattus norvegicus
Source: Gene Ontology annotations
Aspect: cellular component
Evidence codes: IBA biological aspect of ancestor; IDA direct assay; IEA electronic annotation; ISS sequence or structural similarity

Specialized secretory vesicle found in the cells of adrenal glands and various other organs, which is concerned with the synthesis, storage, metabolism, and secretion of epinephrine and norepinephrine.

Genes annotated directly (5):
- Serpine1 (serpin family E member 1): located in, IDA PMID:21596853
- Chga (chromogranin A): is active in, IBA | located in, IDA PMID:19372204
- Dnm1 (dynamin 1): located in, IEA
- Ctsl (cathepsin L): located in, ISS; IEA
- Clu (clusterin): located in, IEA

Further genes annotated to more specific terms (9):
Dnajc5, Syt2, Sri, Syt1, Dbh, Anxa7, Penk, Cyb561, Slc17a9

Identifier: GO:0042583
Parent terms: is a secretory granule
Child terms with annotated genes: chromaffin granule lumen (2); chromaffin granule membrane (8)
